Organism: Gallus gallus
Source: miEAA, miRBase Chromosomes precursor

microRNAs (24):
gga-mir-1764, gga-mir-6673, gga-mir-1671, gga-mir-1640, gga-mir-12228, gga-mir-12227, gga-mir-12229, gga-mir-1636, gga-mir-7476, gga-mir-1729, gga-mir-6650, gga-mir-1464, gga-mir-6635-1, gga-mir-130b, gga-mir-762, gga-mir-6648-1, gga-mir-12226, gga-mir-1306, gga-mir-1625, gga-mir-454, gga-mir-1673, gga-mir-301a, gga-mir-1769, gga-mir-130a

microRNA set: Chromosome 15
